Compounds and their targets, Probes & Drugs
Organism: Homo sapiens

PD228495: TP53 (biochemical pActivity 5.1)
PD228574: TP53 (biochemical pActivity 5.1)
PD233767: TP53 (biochemical pActivity 5.1)
PD229098: TP53 (biochemical pActivity 5.1); GFER (biochemical pActivity 4.79)
PD226848: TP53 (biochemical pActivity 5.1); LMNA (biochemical pActivity 5.4)
PD231787: TP53 (biochemical pActivity 5.1); MAPT (biochemical pActivity 4.88)
PD227776: TP53 (biochemical pActivity 5.1); MAPT (biochemical pActivity 5.0)
PD226409: TP53 (biochemical pActivity 5.1); MAPT (biochemical pActivity 5.1)
PD230934: TP53 (biochemical pActivity 5.1); POLB (biochemical pActivity 7.05); MAPT (biochemical pActivity 5.1)
T521: TP53 (biochemical pActivity 5.1); TGR (biochemical pActivity 6.15)
PD230691: TP53 (biochemical pActivity 5.15)
PD228110: TP53 (biochemical pActivity 5.18); LMNA (biochemical pActivity 4.7)
PD228137: TP53 (biochemical pActivity 5.2)
PD226806: TP53 (biochemical pActivity 5.2); FTL (biochemical pActivity 4.7); MAPT (biochemical pActivity 4.85)
PD226618: TP53 (biochemical pActivity 5.2); LMNA (biochemical pActivity 5.2)
PD229994: TP53 (biochemical pActivity 5.2); MAPT (biochemical pActivity 4.8)
PD226047: TP53 (biochemical pActivity 5.2); MAPT (biochemical pActivity 4.8); SMN1 (biochemical pActivity 5.55)
PD232790: TP53 (biochemical pActivity 5.2); MAPT (biochemical pActivity 4.95); LMNA (biochemical pActivity 5.35)
PD233596: TP53 (biochemical pActivity 5.2); MAPT (biochemical pActivity 5.9)
PD231254: TP53 (biochemical pActivity 5.2); SMN1 (biochemical pActivity 5.85)
PD232350: TP53 (biochemical pActivity 5.2); TGR (biochemical pActivity 4.5); POLB (biochemical pActivity 6.1)
PD229340: TP53 (biochemical pActivity 5.2); THRB (biochemical pActivity 8.7); LMNA (biochemical pActivity 4.95)
PD226519: TP53 (biochemical pActivity 5.22)
PD231104: TP53 (biochemical pActivity 5.25)
PD232293: TP53 (biochemical pActivity 5.25)
PD232447: TP53 (biochemical pActivity 5.25)
PD232985: TP53 (biochemical pActivity 5.25)
PD233099: TP53 (biochemical pActivity 5.25)
PD233212: TP53 (biochemical pActivity 5.25)
PD231193: TP53 (biochemical pActivity 5.25); MAPT (biochemical pActivity 4.7)
PD230585: TP53 (biochemical pActivity 5.25); THRB (biochemical pActivity 8.25)
PD226581: TP53 (biochemical pActivity 5.25); THRB (biochemical pActivity 8.4)
PD233046: TP53 (biochemical pActivity 5.3)
PD233898: TP53 (biochemical pActivity 5.3)
PD233311: TP53 (biochemical pActivity 5.3); LMNA (biochemical pActivity 4.65)
PD226628: TP53 (biochemical pActivity 5.3); MAPT (biochemical pActivity 4.35)
PD229428: TP53 (biochemical pActivity 5.3); MAPT (biochemical pActivity 4.4)
PD231848: TP53 (biochemical pActivity 5.3); POLB (biochemical pActivity 5.1); FTL (biochemical pActivity 4.4)
PD229930: TP53 (biochemical pActivity 5.3); SMN1 (biochemical pActivity 7.5)
PD230234: TP53 (biochemical pActivity 5.32)
